Set: Glycogen storage disease type 13
Species: Homo sapiens
Database: Enrichr library Rare Diseases AutoRIF ARCHS4 Predictions
Set type: genes associated with a disease
Resource: https://amp.pharm.mssm.edu/geneshot/

Genes (200):
ABCD1, ACADVL, ACTA1, ADSS1, AKT1S1, ALDH4A1, ALPK3, AMPD1, ANAPC2, ANKRD23, ANXA11, APH1A, APOBEC2, ARAP1, ARHGEF10L, ASB10, ASB2, ATP2A1, ATP2A2, BAG6, C10orf71, C2, CA3, CACNA1S, CACNG1,
CAPNS1, CASQ1, CERS2, CHMP4B, CKM, CLCN7, CLIC5, CLUH, CMYA5, COQ8A, CORO6, COX6A2, CRAT, CTDNEP1, CTDSP1, CTSA, CTSD, CYP27A1, DCAF6, DHRS7C, DLST, DNASE1L1, DNM2, DUSP13B, EHBP1L1,
ENO3, ESRRA, FBP2, FHL3, FHOD1, FITM1, FLII, FURIN, FYCO1, GAA, GRINA, GRN, GYS1, H6PD, HDLBP, HJV, IL13RA1, ILRUN, INF2, INPPL1, ISY1-RAB43, JPH2, KHNYN, KIAA2013, KIF13A,
KIF1C, KLHL38, KLHL40, KLHL41, LAMP1, LASP1, LDHD, LMOD2, LRP10, LRRC14B, LRRC39, MAN2B1, MAPKAPK2, MB, MFN2, MGAT1, MGAT4B, MOGS, MYADML2, MYBPC1, MYBPC2, MYF6, MYH1, MYH2, MYL1,
MYLK2, MYO18A, MYOM1, MYOT, MYOZ1, MYPN, NAGLU, NEB, NFE2L1, NOMO1, NOP9, NT5C1A, NUCB1, OBSCN, OGDH, OGFR, OPTN, P4HB, PACSIN2, PACSIN3, PDLIM3, PEBP4, PERM1, PFKFB1, PGAM2,
PGM1, PHKA1, PLEKHM2, PNPLA6, POR, PPDPFL, PPP1R3A, PPP1R3C, PRKACA, PROB1, PYGM, RAB5C, RP11-766F14.2, RP5-966M1.6, RPL3L, RPL7P3, RRBP1, RXRA, RYR1, SCN4A, SDF4, SEC61A1, SGCA, SHISA4, SLC16A3,
SLC38A10, SLC39A7, SLC4A2, SLN, SMCO1, SMG5, SMTNL1, SMTNL2, SQSTM1, STAC3, STBD1, STYXL2, SVIL, SYNPO, SYPL2, TAOK2, TCAP, TCEA3, TGOLN2, TLN1, TMBIM1, TMEM127, TMEM38A, TMEM52, TMEM63B,
TMOD4, TNNC1, TNNC2, TNNI2, TNNT1, TNNT3, TOM1, TPCN1, TPM2, TRDN, TRIM54, TRIP10, TXLNB, UCP3, UPF1, USF2, USP19, WDR81, WDTC1, XIRP2, YBX3, ZDHHC5, ZDHHC7, ZNF710, ZNF865
